Organism: Danio rerio
Source: Alliance of Genome Resources curated wild-type expression
Aspect: zebrafish anatomy
Further genes annotated only to more specific terms: 1262

Genes expressed here (48):
- ak2 (adenylate kinase 2): (Larval:Day 5, RNA in situ) PMID:26150473
- arhgef10 (Rho guanine nucleotide exchange factor 10): (Hatching:Long-pec, RNA in situ) PMID:35078560; (Pharyngula:Prim-25, RNA in situ) PMID:35078560
- atf3 (activating transcription factor 3): (Pharyngula:Prim-15, RNA in situ) PMID:32494702
- btk (Bruton tyrosine kinase): (Hatching:Long-pec, RNA in situ) PMID:19471023; (Segmentation:10-13 somites, RNA in situ) PMID:19471023; 1 more
- cebpa (CCAAT enhancer binding protein alpha): (Segmentation:14-19 somites, RNA in situ) PMID:17567667
- cebpg (CCAAT enhancer binding protein gamma): (Pharyngula:Prim-5, RNA in situ) PMID:17567667
- coro1a (coronin 1A): (Larval:Protruding-mouth, RNA in situ) PMID:26300447
- crcp (CGRP receptor component): (Larval:Day 4, RNA in situ) PMID:27151951; (Larval:Protruding-mouth, RNA in situ) PMID:27151951
- csf3r (colony stimulating factor 3 receptor): (Pharyngula:Prim-25, RNA in situ) PMID:19139076
- ddx46 (DEAD-box helicase 46): (Larval:Protruding-mouth, RNA in situ) PMID:23635340
- dnmt3bb.1 (DNA methyltransferase 3 beta, tandem duplicate b.1): (Larval:Protruding-mouth, RNA in situ) PMID:24509247; (Larval:Day 4, RNA in situ) PMID:24509247
- drl (draculin): (Hatching:Long-pec, RNA in situ) PMID:25051985; (Segmentation:14-19 somites, RNA in situ) PMID:17567667
- drll.1 (draculin-like, tandem duplicate 1): (Hatching:Long-pec, RNA in situ) PMID:25051985
- drll.2 (draculin-like, tandem duplicate 2): (Hatching:Long-pec, RNA in situ) PMID:25051985
- drll.3 (draculin-like, tandem duplicate 3): (Hatching:Long-pec, RNA in situ) PMID:25051985
- ets1 (ETS proto-oncogene 1, transcription factor): (Segmentation:10-13 somites, RNA in situ) PMID:23032194; (Segmentation:14-19 somites, RNA in situ) PMID:23032194; 1 more
- etsrp (ETS1-related protein): (Segmentation:5-9 somites, RNA in situ) PMID:23032194; (Segmentation:14-19 somites, RNA in situ) PMID:23032194; 1 more
- fli1 (Fli-1 proto-oncogene, ETS transcription factor): (Segmentation:5-9 somites, RNA in situ) PMID:24209630; (Hatching:Long-pec, RNA in situ) PMID:9630750; 1 more
- fli1rs (Fli-1 proto-oncogene, ETS transcription factor-related sequence): (Segmentation:10-13 somites, RNA in situ) PMID:23032194; (Segmentation:14-19 somites, RNA in situ) PMID:23032194; 1 more
- gata1a (GATA binding protein 1a): (Pharyngula:Prim-15, RNA in situ) PMID:25139354; (Hatching:Long-pec, RNA in situ) PMID:9630750; 10 more
- gata2a (GATA binding protein 2a): (Segmentation:20-25 somites, RNA in situ) PMID:9118801; (Segmentation:14-19 somites, RNA in situ) PMID:17567667; 2 more
- gata2b (GATA binding protein 2b): (Pharyngula:Prim-5, RNA in situ) PMID:28394883
- hbae1.1 (hemoglobin, alpha embryonic 1.1): (Larval:Day 5, RNA in situ) PMID:23132242; (Larval:Day 5, RNA in situ) PMID:23449473; 6 more
- hbbe3 (hemoglobin beta embryonic-3): (Larval:Protruding-mouth, RNA in situ) PMID:24346703; (Pharyngula:Prim-5, RNA in situ) PMID:24346703; 2 more
- hmox1a (heme oxygenase 1a): (Larval:Day 6, RNA in situ) PMID:26150473; (Larval:Day 5, RNA in situ) PMID:26150473; 1 more
- irf4a (interferon regulatory factor 4a): (Larval:Protruding-mouth, RNA in situ) PMID:26300447
- kdrl (kinase insert domain receptor like): (Segmentation:5-9 somites, RNA in situ) PMID:23032194; (Segmentation:14-19 somites, RNA in situ) PMID:23032194; 2 more
- klf17 (KLF transcription factor 17): (Pharyngula:Prim-5, RNA in situ) PMID:26512114
- lcp1 (lymphocyte cytosolic protein 1 (L-plastin)): (Larval:Protruding-mouth, RNA in situ) PMID:26150473; (Pharyngula:Prim-15, RNA in situ) PMID:18295965; 1 more
- lmo2 (LIM domain only 2 (rhombotin-like 1)): (Segmentation:5-9 somites, RNA in situ) PMID:24209630
- lyz (lysozyme): (Larval:Day 6, RNA in situ) PMID:23132242
- metap2b (methionyl aminopeptidase 2b): (Larval:Protruding-mouth, RNA in situ) PMID:21937698
- mpx (myeloid-specific peroxidase): (Larval:Day 5, RNA in situ) PMID:26131719; (Larval:Days 7-13, RNA in situ) PMID:25512612; 7 more
- myb (MYB proto-oncogene, transcription factor): (Segmentation:10-13 somites, RNA in situ) PMID:25870200; (Larval:Protruding-mouth, RNA in situ) PMID:24591202; 32 more
- myd88 (MYD88 innate immune signal transduction adaptor): (Hatching:Long-pec, RNA in situ) PMID:19218482; (Larval:Day 4, RNA in situ) PMID:19218482
- naca (nascent polypeptide associated complex subunit alpha): (Pharyngula:Prim-15, RNA in situ) PMID:26411530; (Pharyngula:High-pec, RNA in situ) PMID:26411530
- npsn (nephrosin): (Segmentation:26+ somites, RNA in situ) PMID:28835569; (Pharyngula:Prim-25, RNA in situ) PMID:28835569; 3 more
- pax9 (paired box 9): (Pharyngula:Prim-25, RNA in situ) PMID:33256983
- pdcd2 (programmed cell death 2): (Pharyngula:Prim-25, RNA in situ) PMID:22800338; (Pharyngula:Prim-5, RNA in situ) PMID:22800338; 1 more
- per3 (period circadian clock 3): (Pharyngula:Prim-5, RNA in situ) PMID:10894777; (Segmentation:20-25 somites, RNA in situ) PMID:10894777
- polr3h (polymerase (RNA) III (DNA directed) polypeptide H): (Larval:Day 4, RNA in situ) PMID:27151951; (Larval:Protruding-mouth, RNA in situ) PMID:27151951
- polr3k (polymerase (RNA) III (DNA directed) polypeptide K): (Larval:Day 4, RNA in situ) PMID:27151951; (Larval:Protruding-mouth, RNA in situ) PMID:27151951
- runx1 (RUNX family transcription factor 1): (Hatching:Pec-fin, RNA in situ) PMID:25870200; (Pharyngula:Prim-5, RNA in situ) PMID:23591790; 4 more
- spi1b (Spi-1 proto-oncogene b): (Segmentation:10-13 somites, RNA in situ) PMID:25038045; (Larval:Protruding-mouth, RNA in situ) PMID:26300447; 1 more
- tal1 (T-cell acute lymphocytic leukemia 1): (Pharyngula:Prim-5, RNA in situ) PMID:28394883; (Pharyngula:Prim-5, RNA in situ) PMID:18295965; 8 more
- tp53 (tumor protein p53): (Larval:Protruding-mouth, RNA in situ) PMID:27151951; (Larval:Day 4, RNA in situ) PMID:27151951
- wasa (WASP actin nucleation promoting factor a): (Larval:Protruding-mouth, RNA in situ) PMID:18782862
- wasb (WASP actin nucleation promoting factor b): (Pharyngula:Prim-5, RNA in situ) PMID:23868979; (Larval:Protruding-mouth, RNA in situ) PMID:18782862

Structure: hematopoietic system
System responsible for generating hematopoietic cells.
Identifier: ZFA:0005023
Parent terms: is a anatomical system
Child terms with annotated genes: blood (322); intermediate cell mass of mesoderm (343); spleen (684); head kidney (149); ventral wall of dorsal aorta (88); rostral blood island (28); caudal hematopoietic tissue (51); hematopoietic stem cell (31)
